Organism: Homo sapiens
Source: miEAA, GO Annotations indirect mature

microRNAs (82):
- hsa-miR-100-3p
- hsa-miR-1180-5p
- hsa-miR-1207-5p
- hsa-miR-1237-5p
- hsa-miR-1252-5p
- hsa-miR-125a-5p
- hsa-miR-125b-5p
- hsa-miR-1288-5p
- hsa-miR-1321
- hsa-miR-146b-5p
- hsa-miR-181c-3p
- hsa-miR-1972
- hsa-miR-199a-5p
- hsa-miR-199b-5p
- hsa-miR-223-3p
- hsa-miR-2277-5p
- hsa-miR-26a-5p
- hsa-miR-26b-5p
- hsa-miR-3148
- hsa-miR-3156-3p
- hsa-miR-3180-5p
- hsa-miR-3184-5p
- hsa-miR-3200-5p
- hsa-miR-330-5p
- hsa-miR-335-5p
- hsa-miR-345-5p
- hsa-miR-346
- hsa-miR-3655
- hsa-miR-3922-5p
- hsa-miR-3928-3p
- hsa-miR-423-5p
- hsa-miR-4270
- hsa-miR-4279
- hsa-miR-4286
- hsa-miR-4301
- hsa-miR-432-5p
- hsa-miR-4330
- hsa-miR-4441
- hsa-miR-4454
- hsa-miR-4488
- hsa-miR-4645-5p
- hsa-miR-4649-5p
- hsa-miR-4650-5p
- hsa-miR-4673
- hsa-miR-4688
- hsa-miR-4697-5p
- hsa-miR-4708-3p
- hsa-miR-4711-3p
- hsa-miR-4739
- hsa-miR-4756-5p
- hsa-miR-4757-5p
- hsa-miR-4763-3p
- hsa-miR-4768-5p
- hsa-miR-486-3p
- hsa-miR-5090
- hsa-miR-510-5p
- hsa-miR-5100
- hsa-miR-5193
- hsa-miR-532-3p
- hsa-miR-570-3p
- hsa-miR-6081
- hsa-miR-624-5p
- hsa-miR-660-3p
- hsa-miR-6721-5p
- hsa-miR-6729-5p
- hsa-miR-6733-3p
- hsa-miR-6743-5p
- hsa-miR-6744-3p
- hsa-miR-6749-3p
- hsa-miR-6754-5p
- hsa-miR-6775-5p
- hsa-miR-6778-3p
- hsa-miR-6805-5p
- hsa-miR-6833-3p
- hsa-miR-6845-3p
- hsa-miR-6873-3p
- hsa-miR-7106-5p
- hsa-miR-7114-3p
- hsa-miR-744-5p
- hsa-miR-766-5p
- hsa-miR-8068
- hsa-miR-890

microRNA set: positive regulation of mesenchymal to epithelial transition involved in metanephros morphogenesis (GO:0072108)
